Organism: Homo sapiens
Source: DoRothEA, low-confidence levels D and E
Confidence scale: A (highest, curated) to E (lowest, predicted from motifs or co-expression)

Confidence E, positive mode of regulation (273):
FKTN, DHX8, FOSL2, FNIP2, PTBP2, CDK12, CCDC59, ZFAND5, EMG1, BMP2K, HNRNPL, TP53BP2, PMM2, PRRC2C, WDR43, TCERG1, FNIP1, MASTL, GK, SUPV3L1, VCPKMT, ZNF791, PAQR3, CFAP45, MON1A,
ZNF432, WTAP, SLC30A7, WBP11, SECISBP2, HIPK1, BLOC1S6, CHCHD1, KDM5A, SFPQ, MTMR7, BTAF1, LAMTOR2, MAPK6, LRRC40, POLR1F, AGFG1, H1-0, PPP2R2A, DDX47, RAB5A, CUL4A, GON4L, CCNL1, NFX1,
ZNF460, DBF4, CHMP1B, LEMD3, ZNF274, RAB21, RNF149, MKKS, POLR3A, EBLN2, KDM7A, DENND2C, CHD1, GTPBP4, CCNT2, RCOR1, ATP13A3, ALG9, RLIM, EAF1, CHD2, SAR1A, AP1G1, HNRNPA0, TSTD2,
SCAF8, SLC20A1, ARL5B, PIP5K1A, POU2F1, AVL9, PER2, SBF2, BRWD3, MRPL51, SERPINB8, ENTREP3, LARP4B, UTP15, RBM12, SNIP1, NAA35, ZSWIM6, MTHFR, FAF2, ANKHD1, EXOC8, ATXN1L, AREL1, ZNF433,
POM121C, USP14, TRIM33, PSMD12, RAD54L2, PRPF19, PP2D1, CSNK1A1, BARD1, IKZF5, TNKS2, LRRC8B, ELL2, DIABLO, GATAD2B, HTRA2, ERVK3-1, SLC25A44, TRAF6, DDX19B, PELI1, GMEB2, ZNF326, FAM91A1, RIC1,
SPAG9, ARID2, SEC16A, IST1, LARP4, LUC7L2, DNTTIP2, SRSF10, PRPF40A, NUP153, MAP2K4, PROSER3, C9orf72, RNMT, CCNH, CWC25, NOP58, DHX36, EOGT, IARS1, PTPN1, SEH1L, TMEM223, ZUP1, WRN,
DDX21, CCDC9, MYSM1, PCF11, RPRD1B, ZNF800, DCUN1D3, NECAP1, BACH1, SENP6, TIMM23B, CCNT1, SCYL2, RBMXL1, PPP1R15B, TSC22D2, RGPD5, ELL, SDE2, SART3, MAPK1IP1L, TMEM250, SLC25A25, CACUL1, WAPL,
LMTK2, KDM5B, MTPAP, TRIP12, MAPK8, TOX4, SNRPA1, NUP155, STX12, PPP4R3A, NAA25, ZNF394, PTP4A1, PSME4, USP31, EIF4A1, PPFIA1, SMC5, DIS3, FOXJ3, NAA15, RINT1, MED14, CSNK2A1, RELCH,
SLC25A11, RIOK3, U2AF1, YTHDC2, RBM25, RSRC2, TENT4A, UBAP2L, WDR45B, MARCHF6, ZNG1A, ETV3, FNBP4, PER1, FASTKD2, ZBTB43, GTPBP1, DCAF16, RLF, CAPZA1, SMURF1, DHX15, NAF1, ADAM17, JARID2,
NSRP1, LONRF1, USP16, SELENOI, NUP58, RFC3, H1-10, TUFT1, USP36, ZBTB21, BIN3, EIF5, RRN3, ZNF562, LRRFIP2, XRN1, SREK1, DIS3L2, TXLNG, LIG3, SIAH1, TRMT11, ZMYM2, FEM1C, RNF138,
PSMD6, ZNF280C, THUMPD3, MIDN, SLC71A1, DDX24, SCML1, H3-3B, AFF4, ZNF207, GAPVD1, ATXN7, HAUS2, SLC25A32, BNIP2, RSPRY1, MED13, ZNFX1, ARIH1, RNF111, RPUSD3, PSMD11, PIGA

Transcription factor: ADNP2 (ADNP homeobox 2)
